PMC4792926-ncomms10810-s2.xlsx-list 5 shPHF20 Up Genes-Gene
Homo sapiens, Enrichr library Rummagene signatures

Study: PMC4792926
Set type: gene sets mined from supplementary tables of open-access papers
Resource: https://rummagene.com/

Labelled up (814):
PACS2, ADGRV1, PAWR, LRRC1, BPIFB1, HTR1F, SRGAP3, HAPLN1, SNTB2, ME1, TOM1L2, LAMB2, YWHAZ, MUC3B, CEP19, PSG3, RPL3, CLDN1, ACTR2, RNF144B, ITGB3, HEXA, UNC119B, RTP3, MYO1E,
ST6GAL1, IRF6, CYS1, KIF5C, EFEMP1, GPRIN3, MISP, TGFB3, ZNF704, STRIP2, ADGRF1, FSCN1, IL20RB, SDC3, C1GALT1C1, SRGAP2, POPDC1, DNAJC1, TENM3, SUCNR1, TCHH, MTMR7, RPS4X, NUAK1, KYNU,
SAT1, GNA14, ZSCAN20, IL11, ARPP21, CHRNB1, MMP13, RSL24D1, ACSL3, ILK, MSRB2, TMEM252, MAP4K4, MYO1C, MFAP2, SYNPO, GLIPR2, SMTN, TLCD2, MPP3, NCKAP5, CFL1, ZNF532, FILIP1L, PDE10A,
PPP1R2, IRX3, ANXA2, LUM, IBSP, USP16, SHROOM1, CDKL2, MAP1B, CGREF1, AKAP9, PDE7A, THBD, TMC4, CAVIN1, LRRC37B, RHOQ, YWHAH, PSG4, ARID1B, CAMK1D, SLC35G1, TBC1D9, RACK1, P3H1,
WDR93, UNC13B, MOB3A, ZNF251, COL6A2, BAIAP2L1, ODR4, UNC5C, ASTL, ODC1, NDP, ZYX, VAPB, UBE2QL1, MT2A, SPTAN1, LAMC1, EPS8L2, PRPF6, EPAS1, PPM1H, CGA, KCNE4, ARHGAP42, MAPK11,
PGPEP1, NUMBL, CEACAM6, PABPC1, GPM6B, EDIL3, DHRSX, AJUBA, TMEM168, TMEM41B, ACER3, KITLG, CYP1B1, RFTN1, DNER, TLE1, RABAC1, ENTREP2, KIF26A, PPP1R2B, SEMA3D, SGPP1, TMEM213, GLDN, ARHGEF37,
MAGED1, CEACAM5, DNAH5, PCP4L1, CALD1, NPPB, RPL6, ROCK2, GPBP1L1, IGSF10, ACHE, UBTD2, CABCOCO1, TM4SF1, TMEM156, ARHGAP17, TFPI, CERK, CES4A, NPL, ELL2, SHC2, PANX2, LGI1, RNF167,
TAF5L, CD151, ATXN7L3B, SLC45A4, PNPLA7, RBM4B, MBD4, ZNF329, RPS6, NPAS3, SCARA3, KLHL5, RPL27A, LTBP3, MAOB, NGFR, GPR20, KCNJ8, PGGHG, FAM20C, GIPC3, IGFBP2, RPS8, IFT122, SRP14,
BPGM, PPP3CB, LYPD6B, SCNN1A, CPB1, FZD5, CCDC68, OXTR, LGI2, DCTN2, NTN4, CASP9, EPPK1, ARL4A, POLI, KRAS, PLXND1, UBXN2A, TCF7L1, VAT1, NUP58, NIPSNAP3A, CREG2, MSRB1, SHROOM3,
SYDE2, WBP2NL, DLX4, TPGS2, CCNYL3, GDI1, PABPC3, RBM3, FRG2B, ACER2, CLEC3A, SYNGR3, STX12, SLC7A11, GLRA3, UQCRH, CACNA2D1, BNIP3L, NDRG4, STX2, JPH3, MARCKS, ZCCHC12, SH3PXD2B, GPR155,
GRN, ID3, LZTFL1, FAM171A1, PBXIP1, DUSP22, HOXB9, TUFT1, SCARB2, TNFRSF11A, RASSF8, APLP1, UNKL, SYT17, CTSA, MICALL2, DCLK1, FRY, SLC26A2, SEMA4F, IGFBPL1, SH3RF1, ZBTB10, RPL7, MGAT4B,
H1-2, ALPI, GNAS, RPL13A, EDN1, KRT16, FAT1, EEF2, DNAAF9, EEF1A1P5, NPLOC4, LHX2, ADRA1B, TPPP, ID1, JAG2, CYBC1, UST, LRRC37A, AUTS2, CLSTN2, ZDHHC11, TSPAN3, RAB5A, CRLF1,
RAB6B, TPT1P8, TIMP4, C1QL1, ABHD17B, MRAS, RIMS3, FBLN7, HBEGF, SELENOW, GPR139, NECTIN3, HSDL1, PSMD12, FAM234B, CSTL1, PSG8, SRD5A1, TSPYL2, TTC39C, PRKAR2A, TEAD1, ZNF878, CREB3, PSG9,
FBXL18, FLNA, RORA, TMUB1, DBNDD1, ZNF841, CCNG2, ACACB, VIPR1, PSMG1, MCOLN2, SLITRK1, ADAMTS7, TFAP2A, TGFBR1, PSTK, CPOX, SLC30A4, MIGA1, KRT20, TCHHL1, LRATD1, NPEPPS, CPE, MRC2,
TSPEAR, EXOC6B, KLHL36, WNT2B, ASB1, GLP2R, ADM, RPS27A, DUSP2, MATN3, SPTBN1, TAGLN, TNS3, TCTA, TANGO6, BANK1, REL, ATP6V1C1, KLHL42, SCUBE2, KMT5B, AIFM2, SNTA1, LHFPL6, PKP4,
DUSP4, ENO1, FAM181B, PXMP4, POFUT2, FTL, KLRG2, PCGF3, FRG2C, RNF180, METRN, SPIDR, PALM, RND3, KIF1B, SNX3, BTG2, KIFC2, FZD9, CRX, ATP6V0D2, LMO7, CENATAC, RSRP1, CLU,
NAALADL2, FOLR1, MXD4, SENP7, PRRT2, NRSN2, COL23A1, EGFR, RNF19A, FAM43A, MAP3K3, CLIC3, AHRR, RNF144A, ZFYVE27, C1QL4, PLA2G15, UACA, FKBP9, LRP1, WTIP, FZD8, PSG6, RPL9, SCHIP1,
TLE2, LMOD1, LMCD1, TCEAL1, UQCRHL, TM4SF4, TM7SF3, SBK1, MDH1, DNAJB4, MATN2, RDH13, INPPL1, ANXA2P2, EGLN3, TUSC3, COL4A3, DOK6, CTTNBP2NL, NECAB2, PCYOX1, ZIC3, PGM5, HES2, RPS13,
CEACAM7, TUBB6, LRRC37A3, LATS2, MACC1, ZDHHC11B, TIGD3, GRAMD1B, SGMS1, RASD1, TPST1, WASHC2A, MPZL2, CPNE2, ZIC2, B3GALT4, CCN1, MOB3B, MBD2, BCAP31, CADM4, RTKN2, SPIRE2, MXRA7, ACTA2,
ARPC3, ZNF267, PALM2AKAP2, ABHD4, ARL4D, HTR1D, NKD2, STC1, RPLP0, DHRS1, CCDC191, SFXN1, HMGCLL1, ANKRD1, CUL4A, GSN, SAMD4A, C2CD4C, PRAF2, LGALS1, SFTPD, WWTR1, RPL10A, BMAL2, ATF5,
PCDH10, SHH, PTGER4, TNS4, TRAK2, L1CAM, HAS3, COX7C, FRG2, SLC20A2, ERRFI1, KLF2, RPLP0P6, TIGAR, BTG1, PCDH9, KCNK2, CDC25B, CDH16, NPNT, LONRF2, HTRA1, GALNTL6, BASP1, NIPSNAP3B,
TIMP2, CCN2, CDKN2A, MAN2A1, SPATA7, GCLM, SH2D4A, SLC25A30, KDELR3, COL5A2, CCNYL2, KLF13, VGLL3, P2RX4, ID4, VASH1, CDK6, CHSY3, EEF1A1, DBN1, PCDH7, CYP1A1, DENND1C, JAG1, MT1X,
TRIB2, NPAS1, ENPP1, MAP2, ALPP, PDIA2, RAB32, COBLL1, KCNK13, KCNJ3, HCN4, COL12A1, SOWAHB, NR4A3, LCN2, MAFA, PTHLH, NDST4, TMEM65, OTULINL, MBOAT2, DIRAS1, CEACAM21, KLHDC1, RPL5,
GPRC5A, HMOX1, RPS2, GNRH1, MAN1A1, BCORL1, PRKCA, UBL3, RPL7A, PSMB5, TMEM45B, MMP16, IGF2R, TUBB2A, RPS17, AHR, FN3K, COL3A1, FAM161B, RAB9B, EEIG2, RPL22, MAFG, NCOA2, KCTD10,
ZNF569, CAMK2B, GRIN3B, ADI1, SLC12A7, LUZP2, MAPK4, WNT11, NECAB3, TAF13, GPX3, PLEKHA8, REEP5, ITGB8, SLC6A8, NUDT16, YPEL1, RUSC2, KCTD7, SCG5, CRIM1, LRRC2, MNMIP1, TAGLN2, PHAX,
CMTM4, TMTC1, SLC39A6, MINPP1, EHBP1L1, PPP1R2P1, SNORC, GAL, GABPB2, CAV1, BAHD1, TPT1, SNTB1, FAM114A1, PRCP, INHBA, PNMA2, ASAH1, NT5DC2, TXNRD2, CCDC28A, PHRF1, B3GNT5, PDZD8, FAM120B,
CNN2, KLF6, MAB21L4, FST, KATNAL1, CAMK2N2, PHTF2, KLHDC7A, CADM2, NIBAN1, C2CD2, GNG12, LIPH, STK38L, CAPN2, PARVA, DCP2, BMPR1B, ACTBL2, PLEKHA8P1, MCAM, ARID3B, CEACAM1, PEX5L, CTSB,
ZMAT3, TUBB3, ENO2, KRT10, MMP15, LRP1B, STK25, TEX19, MYL6, KIF1C, KRT86, PLK2, P4HA2, NACC2, F2R, GJA1, VPS53, AMIGO2, CARHSP1, SKA2, ZNF420, LPGAT1, PLXNB3, CDH15, CAPZA1,
FAM241B, EDC3, UGT1A1, CKB, OLFM2, CTSZ, ABCG2, MARVELD1, MMP24, CAPZB, STIMATE, BBS7, CCNYL1, MESP1, DNAJC12, SLC12A2, DALRD3, KRT17, MB21D2, DNAJC21, SPTSSB, SAR1B, TNFSF9, PTRHD1, WASHC2C,
FSTL3, PHF1, LRRC37A2, CD99, BMP7, SPSB4, TBC1D22A, QSOX1, PCYT1A, MICAL1, PLP2, DNAJB6, APBA1, TULP3, TSPAN2, CCDC90B, RHOA, KLF7, SPATA18, COL15A1, NAP1L2, PSG7, CAV2, KRT81, POMT1,
CDKN2B, RABL6, A1BG, STUB1, GDPD3, PXDN, PSG1, CD59, MAPK14, RHOV, HPS5, CDC42SE2, SLCO3A1, ANKRD40, RPS3A, LRRC3, RAB10, ODAPH, SH3BGRL3, TAFA5, KAT2B, RAP2A, ALDH7A1, CBX6, AARD,
ADAMTS1, ABTB1, ZNF836, SESN3, MYL7, SYNJ2BP, SGCB, VTN, MYH9, ZCCHC18, ALPG, MAFK, MUC3A, B4GALNT1, PLEKHG2, YIPF5, B3GLCT, WNT9A, TIPE3, NME4, PDE1A, EEF1B2, MED10, MYLIP, IFFO2,
FBXO48, YPEL3, TENT5B, SEC23A, NIPAL3, CXADR, EML5, HILPDA, PLPPR3, DST, DRD1, PDE4B, SVIP, PDE4D
